sulfate transmembrane transport
Schizosaccharomyces pombe, Gene Ontology annotations

The directed movement of sulfate across a membrane.

Identifier: GO:1902358
Synonyms: sulphate transport
Parent terms: is a inorganic anion transport; is a transmembrane transport; is a sulfur compound transport
Child terms with annotated genes: sulfate import across plasma membrane (3); mitochondrial sulfate transmembrane transport (1)
Aspect: biological process
Evidence codes: IBA biological aspect of ancestor; IEA electronic annotation

Genes annotated directly (2):
- sul2 (sulfate transporter): involved in, IBA
- sul1 (sulfate transporter): involved in, IEA; IBA

Further genes annotated to more specific terms (2):
- oac1 (anion transporter)
- SPOM_SPCC320.05 (sulphate transporter)
